Organism: Dictyostelium discoideum
Source: Gene Ontology annotations
Aspect: biological process
Evidence codes: IBA biological aspect of ancestor

Genes annotated directly (1):
- DDB_G0292124 (hypothetical protein): involved in, IBA

GO term: positive regulation of autophagosome assembly
Any process that activates or increases the frequency, rate or extent of autophagic vacuole assembly.
Identifier: GO:2000786
Synonyms: positive regulation of autophagic vacuole assembly; positive regulation of autophagosome biosynthesis; positive regulation of autophagosome formation
Parent terms: is a positive regulation of macroautophagy; is a positive regulation of vacuole organization; is a positive regulation of organelle assembly; is a regulation of autophagosome assembly
Regulates: positively regulates autophagosome assembly
